Organism: Caenorhabditis elegans
Source: Alliance of Genome Resources disease annotations
Evidence codes: IEA electronic annotation

Associated genes (1):
- F59F5.3 (Protein kinase domain-containing protein): marker via orthology, IEA based on KIT (Hsa)

Further genes annotated to more specific terms (6):
ndk-1, coq-6, nfm-1, gap-1, mdl-1, snfc-5

Disease: neurofibroma
A moderately firm, benign, encapsulated tumor resulting from proliferation of SCHWANN CELLS and FIBROBLASTS that includes portions of nerve fibers. The tumors usually develop along peripheral or cranial nerves and are a central feature of NEUROFIBROMATOSIS 1, where they may occur intracranially or involve spinal roots. Pathologic features include fusiform enlargement of the involved nerve. Microscopic examination reveals a disorganized and loose cellular pattern with elongated nuclei intermixed with fibrous strands. (From Adams et al., Principles of Neurology, 6th ed, p1016)
Identifier: DOID:962
Synonyms: neurofibromas
Parent terms: is a peripheral nerve sheath neoplasm
Child terms with annotated genes: neurofibrosarcoma (1); neurofibromatosis (5)
